Increased head circumference
Homo sapiens, Human Phenotype Ontology gene annotations

An abnormally increased head circumference in a growing child. Head circumference is measured with a nonelastic tape and comprises the distance from above the eyebrows and ears and around the back of the head. The measured HC is then plotted on an appropriate growth chart.

Identifier: HP:0040194
Parent terms: is a Abnormality of skull size
Child terms with annotated genes: Macrocephaly (477)
Further genes annotated only to more specific terms: 470

Genes with this phenotype in their diseases (18):
- ADGRG1 (adhesion G protein-coupled receptor G1): Bilateral frontoparietal polymicrogyria (ORPHA:101070, occasional)
- APC2 (APC regulator of Wnt signaling pathway 2): Sotos syndrome (ORPHA:821, frequent)
- COL2A1 (collagen type II alpha 1 chain): Spondyloepiphyseal dysplasia congenita (ORPHA:94068, frequent)
- CRADD (CARD and death domain containing adaptor protein): intellectual developmental disorder, autosomal recessive 34, with variant lissencephaly (OMIM:614499, 11/13)
- GALC (galactosylceramidase): Infantile Krabbe disease (ORPHA:206436, occasional)
- GCDH (glutaryl-CoA dehydrogenase): Glutaryl-CoA dehydrogenase deficiency (ORPHA:25, frequent)
- NONO (non-POU domain containing octamer binding): intellectual developmental disorder, X-linked, syndromic 34 (OMIM:300967)
- NSD1 (nuclear receptor binding SET domain protein 1): Sotos syndrome (ORPHA:821, frequent)
- PGAP2 (post-GPI attachment to proteins 2): Hyperphosphatasia-intellectual disability syndrome (ORPHA:247262, occasional)
- PGAP3 (post-GPI attachment to proteins phospholipase 3): Hyperphosphatasia-intellectual disability syndrome (ORPHA:247262, occasional)
- PIGA (phosphatidylinositol glycan anchor biosynthesis class A): multiple congenital anomalies-hypotonia-seizures syndrome 2 (OMIM:300868)
- PIGL (phosphatidylinositol glycan anchor biosynthesis class L): Hyperphosphatasia-intellectual disability syndrome (ORPHA:247262, occasional)
- PIGO (phosphatidylinositol glycan anchor biosynthesis class O): Hyperphosphatasia-intellectual disability syndrome (ORPHA:247262, occasional)
- PIGV (phosphatidylinositol glycan anchor biosynthesis class V): Hyperphosphatasia-intellectual disability syndrome (ORPHA:247262, occasional)
- PIGW (phosphatidylinositol glycan anchor biosynthesis class W): Hyperphosphatasia-intellectual disability syndrome (ORPHA:247262, occasional)
- PIGY (phosphatidylinositol glycan anchor biosynthesis class Y): Hyperphosphatasia-intellectual disability syndrome (ORPHA:247262, occasional)
- PSAP (prosaposin): Infantile Krabbe disease (ORPHA:206436, occasional)
- TNFRSF11A (TNF receptor superfamily member 11a): autosomal recessive osteopetrosis 7 (OMIM:612301, 1/8)
